Gene list: pfkp
Species: Homo sapiens
Database: Harmonizome dataset GeneRIF Biological Term Annotations
Description: phosphofructokinase, platelet. The PFKP gene encodes the platelet isoform of phosphofructokinase (PFK) (ATP:D-fructose-6-phosphate-1-phosphotransferase, EC 2.7.1.11). PFK catalyzes the irreversible conversion of fructose-6-phosphate to fructose-1,6-bisphosphate and is a key regulatory enzyme in glycolysis. The PFKP gene, which maps to chromosome 10p, is also expressed in fibroblasts. See also the muscle (PFKM; MIM 610681) and liver (PFKL; MIM 171860) isoforms of phosphofructokinase, which map to chromosomes 12q13 and 21q22, respectively. Vora (1981) [PubMed 6451249] determined that full tetrameric phophofructokinase enzyme expressed in platelets can be composed of subunits P4, P3L, and P2L2.[supplied by OMIM, Mar 2008] (NCBI Entrez Gene Database, 5214)
Set type: biological term
Association: gene-biological term associations from literature-supported statements describing functions of genes
Measurement: association by literature curation

Genes (5):
KLF4 PFKP PROS1 TARDBP ZBTB7A
